Compound: TIZATERKIB
Species: Homo sapiens
Database: DGIdb

Targets (5):
- BRAF (B-Raf proto-oncogene, serine/threonine kinase): JAX-CKB
- KRAS (KRas proto-oncogene, GTPase): CIViC
- MAP2K1 (mitogen-activated protein kinase kinase 1): JAX-CKB
- MAPK1 (mitogen-activated protein kinase 1): inhibitor; GuideToPharmacology
- NRAS (NRAS proto-oncogene, GTPase): JAX-CKB
